# E-3210

Organism: Homo sapiens
Source: Probes & Drugs

Targets (4):
- ADORA3 (adenosine A3 receptor): cellular pActivity 5.96
- ADORA2A (adenosine A2a receptor): cellular pActivity 8.01
- ADORA2B (adenosine A2b receptor): cellular pActivity 7.2
- ADORA1 (adenosine A1 receptor): cellular pActivity 7.7
